Organism: Sus scrofa
Source: Gene Ontology annotations
Aspect: molecular function
Evidence codes: IEA electronic annotation

Genes annotated directly (2):
- ADIPOR1: enables, IEA
- CDH13 (cadherin 13): enables, IEA

GO term: adiponectin binding
Binding to adiponectin, a protein hormone produced by adipose tissue that modulates a number of metabolic processes, including glucose regulation and fatty acid catabolism.
Identifier: GO:0055100
Parent terms: is a protein binding; is a hormone binding
